Eats other cereal type 1468 5
Homo sapiens, Enrichr library UK Biobank GWAS v1

Set type: genes mapped to variants associated with a trait
Resource: https://www.ukbiobank.ac.uk/tag/gwas/

Genes (26):
- APOE (apolipoprotein E)
- ARHGAP12 (Rho GTPase activating protein 12)
- ARL17B (ARF like GTPase 17B)
- CRHR1 (corticotropin releasing hormone receptor 1)
- CUX1 (cut like homeobox 1)
- CYP21A2 (cytochrome P450 family 21 subfamily A member 2)
- DAGLA (diacylglycerol lipase alpha)
- DDR1 (discoidin domain receptor tyrosine kinase 1)
- DNAJC1 (DnaJ heat shock protein family (Hsp40) member C1)
- EGFL8 (EGF like domain multiple 8)
- FTO (FTO alpha-ketoglutarate dependent dioxygenase)
- H1-1 (H1.1 linker histone, cluster member)
- HLA-A (major histocompatibility complex, class I, A)
- HLA-B (major histocompatibility complex, class I, B)
- HLA-DQB1 (major histocompatibility complex, class II, DQ beta 1)
- MICA (MHC class I polypeptide-related sequence A)
- MUCL3 (mucin like 3)
- NECTIN2 (nectin cell adhesion molecule 2)
- NEGR1 (neuronal growth regulator 1)
- NPC1 (NPC intracellular cholesterol transporter 1)
- OR14J1 (olfactory receptor family 14 subfamily J member 1)
- SCAND3 (SCAN domain containing 3)
- TAP2 (transporter 2, ATP binding cassette subfamily B member)
- ZKSCAN8 (zinc finger with KRAB and SCAN domains 8)
- ZNF184 (zinc finger protein 184)
- ZNF322 (zinc finger protein 322)
